# MP_ABNORMAL_TEMPORAL_BONE_PETROUS_PART_MORPHOLOGY

Organism: Mus musculus
Source: MSigDB 2026.2.Mm, Mammalian Phenotype Ontology

any structural anomaly of the dense, pyramid-shaped portion of the temporal bone that is wedged in at the base of the skull between the sphenoid and occipital bones; directed medially, forward, and a little upward, it presents a base, an apex, three surfaces, and three angles, and houses in its interior, the components of the inner ear; the petrous portion is among the most basal elements of the skull and forms part of the endocranium

Members (32):
- Hectd1 (HECT domain E3 ubiquitin protein ligase 1)
- Bmp7 (bone morphogenetic protein 7)
- Pax3 (paired box 3)
- Ece1 (endothelin converting enzyme 1)
- Ank (progressive ankylosis)
- Mafb (MAF bZIP transcription factor B)
- Fgfr1 (fibroblast growth factor receptor 1)
- Gas1 (growth arrest specific 1)
- Pbx1 (pre B cell leukemia homeobox 1)
- Pax8 (paired box 8)
- Pou3f4 (POU domain, class 3, transcription factor 4)
- Dlx5 (distal-less homeobox 5)
- Ift56 (intraflagellar transport 56)
- Tbx10 (T-box 10)
- Hoxa2 (homeobox A2)
- Lmx1a (LIM homeobox transcription factor 1 alpha)
- Six1 (sine oculis-related homeobox 1)
- Tnfrsf11b (tumor necrosis factor receptor superfamily, member 11b (osteoprotegerin))
- Rpl38 (ribosomal protein L38)
- H13 (histocompatibility 13)
- Gbx2 (gastrulation brain homeobox 2)
- Fign (fidgetin)
- Sh3pxd2a (SH3 and PX domains 2A)
- Enpp1 (ectonucleotide pyrophosphatase/phosphodiesterase 1)
- Pou3f3 (POU domain, class 3, transcription factor 3)
- Chd7 (chromodomain helicase DNA binding protein 7)
- Nog (noggin)
- Tub (TUB bipartite transcription factor)
- Lama2 (laminin, alpha 2)
- S1pr2 (sphingosine-1-phosphate receptor 2)
- Igf1r (insulin-like growth factor I receptor)
- Ednra (endothelin receptor type A)

Exact source: MP:0030319
